Organism: Homo sapiens
Source: miEAA, miRTarBase mature

microRNAs (6):
- hsa-let-7a-5p
- hsa-let-7e-5p
- hsa-miR-10a-5p
- hsa-miR-24-3p
- hsa-miR-484
- hsa-miR-939-5p

microRNA set: AMPD2
